# ABC-type alkanesulfonate transporter transporter activity

Organism: Escherichia coli K-12
Source: Gene Ontology annotations
Aspect: molecular function
Evidence codes: EXP inferred from experiment; NAS non-traceable author statement

Enables the transfer of an alkanesulfonate from one side of a membrane to the other according to the reaction: ATP + H2O + alkanesulfonate(out) = ADP + phosphate + alkanesulfonate(in).

Genes annotated directly (3):
- ssuA (aliphatic sulfonate ABC transporter periplasmic binding protein): enables, EXP PMID:10781534
- ssuB (aliphatic sulfonate ABC transporter ATP binding subunit): enables, EXP PMID:10781534
- ssuC (aliphatic sulfonate ABC transporter membrane subunit): enables, EXP PMID:10781534

Complexes and other annotated entities (1):
- Aliphatic sulfonate ABC transporter complex: enables, NAS PMID:10781534

Further genes annotated to more specific terms (1):
- tauB (taurine ABC transporter ATP binding subunit)

Identifier: GO:0042959
Synonyms: alkanesulphonate transporter activity
Parent terms: is a ABC-type transporter activity; is a sulfur compound transmembrane transporter activity
Child terms with annotated genes: ABC-type taurine transporter transporter activity (1)
